Gene set: liver hepatocelluar carcinoma
Species: Homo sapiens
Database: Enrichr library Enrichr Users Contributed Lists 2020
Set type: gene lists contributed by users
Resource: https://maayanlab.cloud/Enrichr

Genes (207):
AADAT ACSL4 ACSM1 ADAMTS13 ADRA1A AKR1B10 AKR1B15 ANGPTL6 APOA4 APOC2 APOF ASPG ATF5 AURKA AURKB AVPR1A BCO2 BIRC5 BLVRA BOLA2 BOLA2B C7 C9 CAP2 CAPG
CCL20 CCNB1 CCNB2 CD209 CD24 CD34 CD74 CDC20 CDHR2 CDK1 CDKN2A CDKN3 CENPF CENPM CENPW CFHR3 CFHR4 CHRD CHRNA4 CLEC1B CLEC4G CNDP1 COL4A1 COLEC10 CPVL
CRHBP CRP CXCL1 CXCL10 CXCL12 CXCL14 CXCL2 CXCL3 CYP1A2 CYP26A1 CYP2A13 CYP2A6 CYP2A7 CYP2B6 CYP2C18 CYP2C19 CYP2C9 CYP2E1 CYP39A1 DBH DCN DNASE1L3 DPT E2F1 ECM1
EEF1A2 ENO3 EPS8L3 ERICH5 FABP5 FABP5P3 FCN1 FCN2 FOS GCGR GCKR GDF2 GLS2 GMNN GNAO1 GPC3 GSTM1 GSTM5 HAMP HAND2 HAO2 HBA1 HBA2 HBB HBD
HGF HGFAC HKDC1 HMGA1 HSD17B13 IFI27 IFI27L1 IFI27L2 IGF2 IGFALS IGHA1 IGHA2 KCNN2 KDM8 KIFC1 KPNA2 LAMC1 LAPTM4B LCAT LCN2 LGALS4 LRCOL1 LY6E LYVE1 LYZ
MARCO MCM2 MCM5 MDK MEG3 MFSD2A MIR4435-2HG MME MMP11 MOGAT2 MST1 MST1L MT1X MT2A MUC13 MYBL2 NAT1 NAT2 NNMT NQO1 NUDT1 OIT3 OR2I1 OXT PCK1
PDZK1IP1 PIGY PLA2G2A PLIN4 PLVAP PRC1 PRSS53 PTH1R PTTG1 PTTG2 PTTG3P PZP RBP7 RDH16 RGCC RNASEH2A ROBO1 RRM2 S100A10 S100A8 SAA1 SAA2 SAA4 SDS SFN
SFRP5 SLC22A1 SLC25A47 SLCO1B1 SLCO1B3 SLCO1B7 SPC24 SPINK1 SPP1 STAB2 STMN1 THBS4 THRSP THY1 TK1 TM4SF4 TMEM150B TMSB10 TNFSF14 TOP2A TROAP TSPAN8 TTC36 TYMS UBD
UBE2C UBE2S UBE2T UROC1 VIPR1 VWF ZWINT
